Disease: Hyperphagia
Species: Homo sapiens
Database: DisGeNET, all sources
UMLS: C0020505
Class: Finding

Score 0.3 or more (4):
LEP LEPR MC4R NTRK2

Score 0.1 to 0.3 (55):
AGRP HCRT HTR2A IGF1 IGF1R OPRD1 OPRK1 OPRL1 OPRM1 PENK PCSK1 RERE BRAF CTNNB1 GABRD GNAS GRN IL6 SNHG14 ITPR3 MAPT MEN1 NDN POMC PSEN1
SIM1 SKI SLC3A1 SLC5A2 SNRPN HNF1A MKRN3 KCNAB2 HERC2 PREPL MKRN3-AS1 AGPAT2 MAN1B1 ADNP NPAP1 SH2B1 AUTS2 PTPN22 BSCL2 SETD2 MAGEL2 MBD5 PRDM16 IRF2BPL GPR101
HGSNAT PWAR1 SNORD115-1 PWRN1 SNORD116-1

Score below 0.1, mostly text-mined (1):
BDNF
